# sucrose transport

Organism: Arabidopsis thaliana
Source: Gene Ontology annotations
Aspect: biological process
Evidence codes: IDA direct assay; IEA electronic annotation; IMP mutant phenotype; TAS traceable author statement

The directed movement of sucrose into, out of or within a cell, or between cells by means of some agent such as a transporter or pore. Sucrose is the disaccharide fructofuranosyl-glucopyranoside.

Genes annotated directly (8):
- STP4 (sugar transporter 4): acts upstream of or within, TAS PMID:8989877
- SWEET11 (Nodulin MtN3 family protein): acts upstream of or within, IDA PMID:22157085 | involved in, IMP PMID:25794936
- SUT2 (sucrose transporter 2): acts upstream of or within, TAS PMID:11135120
- SWEET10 (Nodulin MtN3 family protein): acts upstream of or within, IDA PMID:22157085
- SAG29 (senescence-associated gene 29): acts upstream of or within, IDA PMID:22157085 | involved in, IMP PMID:25794936
- SWEET14 (Nodulin MtN3 family protein): acts upstream of or within, IDA PMID:22157085
- SWEET13 (Nodulin MtN3 family protein): acts upstream of or within, IDA PMID:22157085
- SWEET12 (bidirectional sugar transporter SWEET12-like protein): acts upstream of or within, IDA PMID:22157085 | involved in, IMP PMID:25794936

Genes annotated directly: involved in, IEA (10):
- SUC1 (sucrose-proton symporter 1)
- SUC2 (sucrose-proton symporter 2)
- SUC5 (Major facilitator superfamily protein)
- SUC6 (sucrose-proton symporter 6)
- SUC7 (sucrose-proton symporter 7)
- SUC8 (sucrose-proton symporter 8)
- SUC9 (sucrose-proton symporter 9)
- SUT4 (sucrose transporter 4)
- SWEET16 (Nodulin MtN3 family protein)
- SWEET9 (Nodulin MtN3 family protein)

Further genes annotated to more specific terms (5):
- ANNAT2 (annexin 2)
- TMT1 (tonoplast monosaccharide transporter1)
- HPT1 (homogentisate phytyltransferase 1)
- ANNAT1 (annexin 1)
- VTE1 (tocopherol cyclase, chloroplast / vitamin E deficient 1 (VTE1) / sucrose export defective 1 (SXD1))

Identifier: GO:0015770
Parent terms: is a disaccharide transport
Child terms with annotated genes: phloem sucrose loading (2); phloem sucrose unloading (2); sucrose transmembrane transport (2)
